Organism: Xenopus tropicalis
Source: Gene Ontology annotations
Aspect: biological process
Evidence codes: IBA biological aspect of ancestor

Genes annotated directly (3):
- lamp1 (lysosomal-associated membrane protein 1): involved in, IBA
- lamp3 (lysosomal-associated membrane protein 3): involved in, IBA
- lamp5 (lysosomal associated membrane protein family member 5): involved in, IBA

Further genes annotated to more specific terms (136):
- spcs2 (signal peptidase complex subunit 2)
- sgta (small glutamine rich tetratricopeptide repeat co-chaperone alpha)
- tomm7 (translocase of outer mitochondrial membrane 7 homolog)
- pex13 (peroxisomal biogenesis factor 13)
- nup54 (nucleoporin 54kDa)
- LOC100485203 (vacuolar fusion protein MON1 homolog B)
- pttg1ip2 (PTTG1IP family member 2)
- grpel2 (GrpE like 2, mitochondrial)
- nup107 (nucleoporin 107kDa)
- hikeshi (heat shock protein nuclear import factor hikeshi)
- srp19 (signal recognition particle 19kDa)
- tnpo1 (transportin 1)
- nup188 (nucleoporin 188kDa)
- ipo5 (importin 5)
- sec61b (SEC61 translocon beta subunit)
- fads2 (fatty acid desaturase 2)
- timm17b (translocase of inner mitochondrial membrane 17B)
- tnpo2 (transportin 2)
- tpr (translocated promoter region, nuclear basket protein)
- ipo7 (importin 7)
- timm44 (translocase of inner mitochondrial membrane 44 homolog)
- gin1 (gypsy retrotransposon integrase 1)
- mon1a (MON1 homolog A, secretory trafficking associated)
- pex6 (peroxisomal biogenesis factor 6)
- nup133 (nucleoporin 133kDa)
- neurl1b (neuralized E3 ubiquitin protein ligase 1B)
- ranbp2 (RAN binding protein 2)
- lrwd1 (leucine-rich repeats and WD repeat domain containing 1)
- nutf2 (nuclear transport factor 2)
- zfand6 (zinc finger AN1-type containing 6)
- pam16 (presequence translocase associated motor 16)
- fam53a (family with sequence similarity 53 member A)
- kpna4 (karyopherin alpha 4 (importin alpha 3))
- nup153 (nucleoporin 153kDa)
- ran (RAN, member RAS oncogene family)
- srpra (SRP receptor subunit alpha)
- rab3gap2 (RAB3 GTPase activating non-catalytic protein subunit 2)
- ipo13 (importin 13)
- kpna3 (karyopherin alpha 3 (importin alpha 4))
- tnpo3 (transportin 3)
- tram1 (translocation associated membrane protein 1)
- pik3r4 (phosphoinositide-3-kinase regulatory subunit 4)
- pttg1ip (pituitary tumor-transforming 1 interacting protein, gene 1)
- rpain (RPA interacting protein)
- cox18 (cytochrome c oxidase assembly factor COX18)
- kpna7 (karyopherin alpha 7 (importin alpha 8))
- sprn (shadow of prion protein)
- fam53c (family with sequence similarity 53 member C)
- ubl4a (ubiquitin like 4A)
- nup214 (nucleoporin 214)
- vps25 (vacuolar protein sorting 25 homolog)
- dnajc15 (DnaJ heat shock protein family (Hsp40) member C15)
- nup155 (nucleoporin 155kDa)
- heatr3 (HEAT repeat containing 3)
- sec61a1 (Sec61 translocon alpha 1 subunit)
- maip1 (matrix AAA peptidase interacting protein 1)
- tram2 (translocation associated membrane protein 2)
- zfand2a (zinc finger, AN1-type domain 2A)
- vps37d (VPS37D subunit of ESCRT-I)
- sorl1 (sortilin-related receptor, L(DLR class) A repeats containing)
- ipo4 (importin 4)
- vps8 (VPS8, CORVET complex subunit)
- kpnb1 (karyopherin (importin) beta 1)
- sec62 (SEC62 homolog, preprotein translocation factor)
- ssr3 (signal sequence receptor, gamma (translocon-associated protein gamma))
- pex5 (peroxisomal biogenesis factor 5)
- dnlz (DNL-type zinc finger)
- nup88 (nucleoporin 88kDa)
- pex10 (peroxisomal biogenesis factor 10)
- pex26 (peroxisomal biogenesis factor 26)
- pex1 (peroxisomal biogenesis factor 1)
- srp72 (signal recognition particle 72kDa)
- mon2 (MON2 homolog, regulator of endosome-to-Golgi trafficking)
- ipo8 (importin 8)
- tomm22 (translocase of outer mitochondrial membrane 22 homolog)
- mtx2 (metaxin 2)
- srp54 (signal recognition particle 54kDa)
- romo1 (reactive oxygen species modulator 1)
- srp14 (signal recognition particle 14kDa)
- mtx3 (metaxin 3)
- tomm40 (translocase of outer mitochondrial membrane 40 homolog)
- mtx1 (metaxin 1)
- spcs3 (signal peptidase complex subunit 3)
- pex3 (peroxisomal biogenesis factor 3)
- nup62 (nucleoporin 62kDa)
- vps28 (vacuolar protein sorting 28 homolog)
- samm50 (SAMM50 sorting and assembly machinery component)
- nipbl (NIPBL, cohesin loading factor)
- kpna6 (karyopherin alpha 6 (importin alpha 7))
- grpel1 (GrpE-like 1, mitochondrial)
- ipo11 (importin 11)
- lamp2 (lysosomal-associated membrane protein 2)
- vps36 (vacuolar protein sorting 36 homolog)
- sec13 (SEC13 homolog, nuclear pore and COPII coat complex component)
- gid4 (GID complex subunit 4 homolog)
- ipo9 (importin 9)
- tomm40l (translocase of outer mitochondrial membrane 40 homolog-like)
- spcs1 (signal peptidase complex subunit 1)
- sec63 (SEC63 homolog, protein translocation regulator)
- ap3d1 (adaptor related protein complex 3 subunit delta 1)
- vps37a (vacuolar protein sorting 37 homolog A)
- nup98 (nucleoporin 98)
- nup50 (nucleoporin 50kDa)
- pex5l (peroxisomal biogenesis factor 5-like)
- lonp2 (lon peptidase 2, peroxisomal)
- m6pr (mannose-6-phosphate receptor (cation dependent))
- timm23 (translocase of inner mitochondrial membrane 23 homolog)
- vps37b (VPS37B, ESCRT-I subunit)
- pex7 (peroxisomal biogenesis factor 7)
- pex12 (peroxisomal biogenesis factor 12)
- vps41 (VPS41, HOPS complex subunit)
- tomm70 (translocase of outer mitochondrial membrane 70)
- dnajc19 (DnaJ heat shock protein family (Hsp40) member C19)
- scarb2 (scavenger receptor class B member 2)
- timm17a (translocase of inner mitochondrial membrane 17A)
- bcs1l (BCS1 homolog, ubiquinol-cytochrome c reductase complex chaperone)
- snupn (snurportin 1)
- srp9 (signal recognition particle 9kDa)
- timm50 (translocase of inner mitochondrial membrane 50 homolog)
- oxa1l (oxidase (cytochrome c) assembly 1-like)
- nup93 (nucleoporin 93kDa)
- pex14 (peroxisomal biogenesis factor 14)
- gnptab (N-acetylglucosamine-1-phosphate transferase subunits alpha and beta)
- kpna2 (karyopherin alpha-2 subunit like)
- srp68 (signal recognition particle 68kDa)
- zfand2b (zinc finger, AN1-type domain 2B)
- pex2 (peroxisomal biogenesis factor 2)
- igf2r (insulin like growth factor 2 receptor)
- stam (signal transducing adaptor molecule)
- snf8 (SNF8, ESCRT-II complex subunit)
- ptpn23 (protein tyrosine phosphatase, non-receptor type 23)
- kpna1 (karyopherin alpha 1)
- tomm20 (translocase of outer mitochondrial membrane 20 homolog)
- timm21 (translocase of inner mitochondrial membrane 21 homolog)
- pex19 (peroxisomal biogenesis factor 19)
- nup85 (nucleoporin 85kDa)

GO term: establishment of protein localization to organelle
The directed movement of a protein to a specific location on or in an organelle. Encompasses establishment of localization in the membrane or lumen of a membrane-bounded organelle.
Identifier: GO:0072594
Synonyms: establishment of protein localisation to organelle
Parent terms: is a establishment of protein localization
Child terms with annotated genes: protein import into nucleus (45); protein transmembrane import into intracellular organelle (31); protein insertion into mitochondrial membrane (8); ubiquitin-dependent endocytosis (1); establishment of protein localization to chromosome (2); establishment of protein localization to endoplasmic reticulum (23); establishment of protein localization to peroxisome (15); establishment of protein localization to vacuole (23)
